Organism: Homo sapiens
Source: Harmonizome dataset MotifMap Predicted Transcription Factor Targets
Set type: transcription factor
Association: target gene-transcription factor associations predicted using known transcription factor binding site motifs
Measurement: association by computational motif search

Genes (16):
- CHD3 (chromodomain helicase DNA binding protein 3)
- OLMALINC (oligodendrocyte maturation-associated long intergenic non-coding RNA)
- AP3B1 (adaptor related protein complex 3 subunit beta 1)
- DACT3-AS1 (DACT3 antisense RNA 1)
- RELA (RELA proto-oncogene, NF-kB subunit)
- STK16 (serine/threonine kinase 16)
- CHD9 (chromodomain helicase DNA binding protein 9)
- APOC1 (apolipoprotein C1)
- LOC730668 (dynein heavy chain -like pseudogene)
- FNDC3A (fibronectin type III domain containing 3A)
- LSP1 (lymphocyte specific protein 1)
- GHRLOS (ghrelin opposite strand/antisense RNA)
- ALKBH6 (alkB homolog 6, nucleotide demethylase)
- CHCHD1 (coiled-coil-helix-coiled-coil-helix domain containing 1)
- MIR29A (microRNA 29a)
- RXRB (retinoid X receptor beta)

Gene list: LXR, PXR, CAR, COUP, RAR
